# autosomal dominant nonsyndromic deafness 75

Organism: Xenopus tropicalis
Source: Alliance of Genome Resources disease annotations
Evidence codes: IEA electronic annotation

An autosomal dominant nonsyndromic deafness that has material basis in heterozygous mutation in the TRRAP gene on chromosome 7q22.1.

Associated genes (1):
- trrap (transformation/transcription domain-associated protein): implicated via orthology, IEA based on TRRAP (Hsa)

Identifier: DOID:0112166
Synonyms: autosomal dominant deafness 75; DFNA75; HEARING LOSS, AUTOSOMAL DOMINANT 75
Parent terms: is a autosomal dominant nonsyndromic deafness
